# sex differentiation

Organism: Homo sapiens
Source: Harmonizome dataset GO Biological Process Annotations
Set type: biological process
Association: gene-biological process associations from curated gene annotations
Measurement: association by literature curation

The establishment of the sex of an organism by physical differentiation. (Gene Ontology, GO_0007548)

Genes (21):
- AMH (anti-Mullerian hormone)
- AMHR2 (anti-Mullerian hormone receptor type 2)
- AR (androgen receptor)
- CDKL2 (cyclin dependent kinase like 2)
- CENPI (centromere protein I)
- CNOT9 (CCR4-NOT transcription complex subunit 9)
- CNTFR (ciliary neurotrophic factor receptor)
- CYP17A1 (cytochrome P450 family 17 subfamily A member 1)
- DMRT1 (doublesex and mab-3 related transcription factor 1)
- DMRT3 (doublesex and mab-3 related transcription factor 3)
- DMRTA1 (DMRT like family A1)
- DMRTA2 (DMRT like family A2)
- DMRTB1 (DMRT like family B with proline rich C-terminal 1)
- DMRTC2 (DMRT like family C2)
- FKBP4 (FKBP prolyl isomerase 4)
- HNF4A (hepatocyte nuclear factor 4 alpha)
- PBX1 (PBX homeobox 1)
- SIX4 (SIX homeobox 4)
- SRD5A1 (steroid 5 alpha-reductase 1)
- SRY (sex determining region Y)
- WNT7A (Wnt family member 7A)

Link: http://amigo.geneontology.org/amigo/term/GO:0007548
